Organism: Drosophila melanogaster
Source: Gene Ontology annotations
Aspect: biological process
Evidence codes: IBA biological aspect of ancestor; IEA electronic annotation; ISS sequence or structural similarity

Genes annotated directly (3):
- Ogg1 (8-oxoguanine DNA glycosylase): involved in, IBA
- Nthl1 (Nth-like DNA glycosylase 1): involved in, IEA; ISS; IBA
- Tdg (Thymine DNA glycosylase): involved in, IEA; IBA

GO term: base-excision repair, AP site formation
The formation of an AP site, a deoxyribose sugar with a missing base, by DNA glycosylase which recognizes an altered base in DNA and catalyzes its hydrolytic removal. This sugar phosphate is the substrate recognized by the AP endonuclease, which cuts the DNA phosphodiester backbone at the 5' side of the altered site to leave a gap which is subsequently repaired.
Identifier: GO:0006285
Parent terms: is a DNA metabolic process; part of base-excision repair
